Organism: Homo sapiens
Source: Probes & Drugs

Targets (10):
- AMPC: biochemical pActivity 5.05
- CHRM1 (cholinergic receptor muscarinic 1): biochemical pActivity 7.05
- CNR2 (cannabinoid receptor 2): agonist
- CYP1A2 (cytochrome P450 family 1 subfamily A member 2): biochemical pActivity 4.8
- FAAH (fatty acid amide hydrolase): biochemical pActivity 5.3
- GPR119 (G protein-coupled receptor 119): agonist
- GPR55 (G protein-coupled receptor 55): agonist; biochemical pActivity 8.4
- LEF: biochemical pActivity 4.5
- NFKB1 (nuclear factor kappa B subunit 1): biochemical pActivity 5.45
- PDE4A (phosphodiesterase 4A): biochemical pActivity 5.73

Compound: PALMIDROL
